Kinase: CDK12 (cyclin dependent kinase 12)
Species: Homo sapiens
Database: KEA3, The Kinase Library library
Content: substrates predicted from peptide-array kinase motifs

Predicted substrates (696):
NHSL1, MAP3K1, ANO8, RBBP6, BRPF3, PHF23, SON, TAF4, SENP3, CASKIN1, MMP14, SLF2, DICER1, RBL2, RNPS1, MTUS2, PLEKHA6, C2CD2L, AUTS2, TNK1, SQSTM1, ATXN2, CNOT12, MAP7D1, REXO1,
CHD7, IRF2BP1, WDR62, RABEPK, RBM4, CNOT10, LRFN4, FOXO1, HOXA3, KMT2C, CC2D1A, ZNF48, GRK3, TNRC18, CLIC6, GCC1, SIAH2, MISP3, DUS3L, TJAP1, PRPF40B, CCDC6, MAP1A, DNM1, NCOA5,
BAP1, ZXDC, TET3, MISP, KIF26A, ZBTB16, FLNA, SNX17, SOX17, SYNPO2, TRIP10, KIAA1671, RCC1, TRERF1, RANBP2, SRCIN1, TRMT44, CSTPP1, SHOX2, POMT2, MAST2, CLSPN, CRAMP1, ANKRD11, DNM3,
NDUFV3, ZC3H13, SZT2, RUSC2, AKIRIN2, UPP1, CDCA5, ELL, DNAAF2, BAIAP2L2, HIF1A, PERM1, BRSK1, CDHR5, DOCK4, MZT2B, THEMIS, EVPL, PRR11, LMNB2, NKX2-2, LBR, TNS2, CDK5R2, THRAP3,
CHAMP1, MEX3A, AKAP11, DCAF10, PKP4, MEFV, TRAPPC2, LSR, MLXIP, INSM1, FAM117B, PML, ATG2A, WNK3, KMT2A, CT83, TLK2, PTBP3, OTULINL, BTBD7, AKR1B10, MAP1S, GTSE1, CDT1, JPH1,
ZFPM1, PALMD, WRNIP1, UHRF1, CDK12, PPP1R35, USP6NL, IRS2, SNAPIN, FER1L6, ADRB1, PRKAG2, SIRT6, CENPA, KIFC3, CD2AP, RUNX2, CCZ1, ARHGEF5, PPP4R2, SH3PXD2B, PIK3AP1, ZSWIM8, SORBS3, BOP1,
BRF1, DROSHA, TBX3, CAMSAP3, NCOR2, CDC42BPB, PABIR1, DGKQ, HEPACAM, DBP, LRPPRC, KANK3, IWS1, PDS5B, SHANK3, SPEN, PSD3, HLX, ARHGEF1, WTIP, PRAG1, ABI2, FHIP1B, CDK11A, HDLBP,
AKT1S1, KAT6B, CEP170B, USP24, USP2, TIPIN, SOX15, HDAC5, CTU2, POM121, FOXL2, ZNF837, SRRM3, EYA3, RUNX3, NCF1, EMILIN1, SOX18, BBC3, MAPKBP1, PAK6, CCDC97, TSC22D4, SAPCD2, RBM14,
STRN4, CFAP97, SARAF, SIPA1L2, UBE2O, RBM8A, PNPLA6, OIP5, SPEG, CTR9, TMIGD2, ZNF318, MZF1, ARMC2, NOTCH3, MAST3, RECQL5, PFAS, NEU3, HIC1, ANO2, AKR1B1, SEMA4C, ZEB1, BICD2,
INPPL1, SACK1H, AKR1B15, TANC2, MYRF, BAHD1, SHANK2, RUNX1, TP53BP1, PLPPR4, MTCL1, SRRM2, TRIOBP, ZFYVE28, FBXO46, FADD, ANKRD34B, HIVEP2, CBARP, CTNND1, FAM193A, PTPN23, TNK2, CENPT, MEX3D,
ZC3H18, GPR162, HMGA2, ZNF592, MTX1, FOXM1, NACA, MCC, ANKRD17, HSD17B4, RAI1, AJM1, BAZ2B, DSC3, TRIM29, GFI1, TEPSIN, PLEKHN1, RAB42, PHLDB1, TCOF1, C2CD4C, SYDE1, CUL9, ZNF638,
AXIN2, BCOR, FOXP1, RPAIN, PPFIA3, APBA2, ZNF148, HMBOX1, HOXA4, ALPK3, AMPH, PI4K2A, SRSF2, IQCC, TFAP4, E2F4, CDK5RAP2, RB1, NBR1, EN1, GPATCH8, SYNJ2, APBB1, NUMA1, SREBF1,
INPP5J, DRD4, SLAIN2, AHDC1, BEST3, ISL2, BCL7C, WEE1, DDHD1, ARHGEF40, AGGF1, DTX1, CD33, CRYBG3, EGLN1, PRDM2, MAGI3, ADD1, CDC5L, TAF3, NAV1, NKAP, ZNF444, RPS6KB2, SH3BP1,
POLR3D, KATNIP, ERF, OBSCN, BICC1, AXIN1, RBL1, ARHGAP9, ZC3H4, SYNPO2L, FLNC, SLX4, UBE4B, CCDC88C, ATAD2, NEK1, MYO9B, AHCTF1, MED9, SPAG1, COL14A1, SF3B1, RPS6KB1, PITPNM2, TCF20,
PLEKHA7, SRP72, BUD13, CEP89, SGPP1, YTHDC1, CLASP2, TMPRSS13, TPST2, PLEKHA4, TRMO, EP400, RTN3, NHSL3, SMTN, SRSF1, NCKAP5L, SLBP, ZFAND5, SCNN1A, PPP1R9B, UCKL1, RANBP10, COL1A1, PRR36,
AKIRIN1, SPATA2L, NUP160, ZNF414, PROSER3, JAG2, CACNA1H, ZNF219, LARP4, ZDHHC8, CCDC120, U2AF2, BCL9L, GAB1, ZDHHC5, PLEKHG3, SETD1A, VPS37D, BAZ2A, MYCBP2, GNL2, HOXD11, MAST4, DCP1A, TBKBP1,
PKMYT1, APC, MYC, MSH6, CDK11B, PALLD, GLIS3, CIC, NFATC2, SAMD11, FBXO42, HSPA12B, TXNRD3, SYN1, WIZ, CDC20, BEND5, EEF2K, CRY2, RERE, ZFC3H1, SNPH, HELZ2, NPRL3, ARHGAP4,
RASIP1, B9D1, BAG3, TMED8, ANKLE2, CARHSP1, ZFPL1, REV3L, KIF1C, TPRG1L, SIK1, DDX20, WDR4, PRR14, WDR47, MARVELD2, CCDC86, SP110, TELO2, PRKAR2B, PLPP6, PPP1R3F, SAC3D1, PPP6R1, BIN2,
CCDC137, AMER1, RTKN, LURAP1, ANKRD13D, DPYSL3, GORASP1, ACSL4, ABLIM1, TRA2A, FBF1, TRPC6, PPP1R37, OTUD7A, ABTB2, TMEM40, EPS8L2, HNRNPK, MAML3, CIT, APC2, MPRIP, ASH1L, PKN3, ANKRD34A,
AKAP13, BCLAF3, SORBS2, PHLPP1, ULK1, CEP350, CRTC1, SETD2, SNRK, TCF4, ESYT3, PROB1, GSE1, BTBD10, INO80B, NFIX, PEAR1, TLK1, TOMM70, MECP2, CLCC1, USP20, MAP3K11, ATAD2B, PPP1R13L,
PEG10, NIPBL, RBM39, HECA, SIPA1L3, RAB4A, IRAK2, FBRS, MSL1, FOXK2, KAT5, ITPRID2, PKP2, CASP7, EIF4E2, RASAL2, CCZ1B, SUPT5H, FRMD4A, FOXD2, TNFRSF1A, PPP1R3D, FARP1, KHNYN, USP39,
BCL11A, SRRM1, RLIM, DOK3, NOP9, KIF13B, CCDC8, MAP1B, GRK2, KMT2D, DPM1, BCAS3, MAP2K1, ZNF687, CNOT2, CROCC, ZNF358, INPP5D, KCTD2, DST, HJURP, ARX, PPFIA1, ITCH, MAST1,
RBMXL1, LARP1B, ITPKB, HIVEP3, KIAA1217, NSUN5, SCAF1, TJP3, ARHGAP30, SYNPO, AMOT, NCAPD3, NOS3, ZKSCAN4, PGR, KCNAB2, DNAJC1, SELENON, TMC8, ATXN2L, MVB12B, CASC3, BCL9, RAD9A, PIEZO1,
PAK4, KMT2B, MDC1, CARD9, PLEKHA5, BCL11B, LSM14A, NPAT, MAT2B, HS1BP3, TNFRSF11A, PPP1R16A, EFHD2, PLCL2, ZNF777, CLINT1, CHD1, BACH2, SRCAP, BRME1, COL4A2, LSM14B, PROSER2, RAB44, SCNM1,
CCNO, ZNF672, GTPBP6, RAB3IL1, HPS3, CDR2, MPLKIP, NFATC3, GSS, PTPRU, RIMS2, PRP4K, ARHGAP22, NKX2-4, TUBGCP6, PHF6, ARHGAP31, CDKL5, MAP2K4, MAP2, SREBF2, INPP5E, TTN, TRA2B, TBC1D10B,
FLNB, NAA30, GLI3, SNTB2, CREBZF, DLG1, NECAB2, COL12A1, VIRMA, OPALIN, KIF2A, RGS12, FAM219B, RAD54L2, MYCN, AFAP1, CLASP1, SYDE2, SVIL, MIA3, EPPK1, WDR59, LSM11, WIPF1, LIN9,
COL9A2, KCNH2, PABIR2, TRAPPC2B, OSBPL6, PSD, MICALL2, OPHN1, ZBTB48, FSD1, TPR, DCP1B, PRX, PER1, TMEM163, PRR18, TGIF1, FOXK1, HNRNPUL1, ZSCAN5A, GTF2I, RFX2, CARMIL1, CDK13, DYNC1LI1,
SNX15, ASMTL, KIFC2, SLC2A4RG, SCARF2, OTUD5, RIF1, ANKRD54, SOWAHB, ARID3A, RPS6KA4, NSD1, MACF1, SAMD14, RIMBP2, FGD4, GAS2L1, HELZ, HOXD9, SAMD4B, TBX2
